# Gm14661

Organism: Mus musculus
Source: miEAA, NPInter mature

microRNAs (2):
mmu-miR-199b-5p, mmu-miR-199a-5p
